oncostatin-M-mediated signaling pathway
Xenopus tropicalis, Gene Ontology annotations

The series of molecular signals initiated by oncostatin-M (OSM) binding to its receptor on the surface of a target cell, and ending with the regulation of a downstream cellular process, e.g. transcription. OSM can signal via at least two different receptors (a specific receptor and a LIF receptor) to activate different downstream signal transduction pathways.

Identifier: GO:0038165
Synonyms: oncostatin-M signaling pathway; OSM signaling pathway
Parent terms: is a cytokine-mediated signaling pathway
Aspect: biological process
Evidence codes: IEA electronic annotation

Genes annotated directly (1):
- osmr (oncostatin M receptor): acts upstream of or within, IEA
